Organism: Homo sapiens
Source: miEAA, miRWalk Diseases mature

microRNAs (2):
hsa-miR-34c-5p, hsa-miR-34b-3p

microRNA set: Bone Neoplasms
